# NADP+ binding (GO:0070401)

Organism: Homo sapiens
Source: miEAA, GO Annotations indirect mature

microRNAs (31):
hsa-miR-3150b-5p, hsa-miR-5582-5p, hsa-miR-518c-3p, hsa-miR-6812-3p, hsa-miR-1231, hsa-miR-302c-5p, hsa-miR-6787-5p, hsa-miR-3196, hsa-miR-6816-5p, hsa-miR-4803, hsa-miR-3150a-5p, hsa-miR-6868-5p, hsa-miR-1908-5p, hsa-miR-210-3p, hsa-miR-744-5p, hsa-miR-4799-3p, hsa-miR-496, hsa-miR-3622a-5p, hsa-miR-3180-3p, hsa-miR-4720-5p, hsa-miR-4423-3p, hsa-miR-654-3p, hsa-miR-5588-5p, hsa-miR-3128, hsa-miR-663a,
hsa-miR-3143, hsa-miR-3622b-5p, hsa-miR-30a-5p, hsa-miR-1307-3p, hsa-miR-218-5p, hsa-miR-3180
